Organism: Caenorhabditis elegans
Source: GTRD 18.06
Method: at least one ChIP-seq meta-cluster of the factor in the promoter, -1000 to +100 bp from the transcription start site

Bound genes (241):
F25F6.4, W06G6.18, Y43F8C.22, F41D9.6, Y23H5B.10, F11A10.9, T28F2.1, H08J11.t3, F55A11.13, C51F7.3, gasr-8, C02B4.t2, E03E2.t1, Y71H2AM.t1, K11H12.8, F46G11.t2, F17H10.8, F41D9.t4, F02D10.14, C02B4.8, F52H2.14, H09I01.2, Y38F2AR.14, sre-23, C03F11.4,
F43C9.t1, ZC455.14, 21ur-13979, T07D10.t1, chst-1, R02E12.t1, C41C4.9, F08G5.t3, F52C9.t1, C47E8.11, Y23H5B.7, C09B9.t1, ift-43, K02C4.8, T28B4.t1, F55A11.11, F08G5.18, F56F4.t2, 21ur-1894, C41C4.11, B0523.6, T07H6.t1, F43C9.5, F02D10.t3, K09A11.t1,
H08J11.t5, Y39E4B.6, R04A9.t1, 21ur-2298, 21ur-3160, C28G1.9, H09I01.4, C40H5.t1, F38E11.14, T27A3.9, ZK643.9, 21ur-789, F31B12.3, T25B6.t2, ZK563.t1, F38G1.5, F25F6.t2, K08E7.12, K11H12.13, sec-15, C27H5.9, 21ur-15409, T25B6.10, W08G11.6, C06A1.9,
Y40C5A.16, T18D3.t1, C33G3.t2, 21ur-4078, F52H2.t1, F35H8.t1, 21ur-90, F56C3.t1, Y43D4A.t2, rpl-15, D1046.11, rtw-5, F46G11.11, K08E7.11, W01C9.6, 21ur-12930, T02E1.9, C33G3.12, C03B1.16, C43G2.t1, kin-14, C10C6.8, F30H5.4, T19B4.9, F32A6.12,
W06G6.20, F56F4.10, C51F7.4, T08B2.t1, col-185, Y43D4A.5, atad-3, T21B4.19, 21ur-5535, T15B12.t1, F46G11.19, F02H6.t1, F17H10.t1, Y7A5A.t4, C43G2.30, F44E7.4, K01G5.10, rpl-35, ZK563.8, Y40C5A.17, C28G1.2, F32A6.t1, ftn-1, C27H6.5, T03F7.8,
R04D3.t3, mrpl-23, rtw-6, W05B2.8, H08J11.t4, T19B4.8, H06A10.t1, D1046.t1, F47E1.13, F52C9.10, F08G5.t2, cyp-43A1, E03E2.t3, R12E2.18, C47E8.t1, Y54G2A.t2, paqr-1, sls-2.4, ZC455.t1, H08J11.11, F55G7.t1, K11H12.12, sup-7, C28G1.t1, rpr-1,
21ur-9582, T03F7.14, R04D3.t2, C28G1.8, gst-27, Y53F4B.48, Y43D4A.t1, C14B9.t2, K08E7.t1, E03E2.2, 21ur-6576, F42F12.14, F35H8.10, W08A12.2, sms-3, F46G11.t1, cdc-48.1, 21ur-10649, W03G11.t1, M02F4.t1, sup-5, W03C9.9, ajm-1, rpl-3, unc-132,
C53B7.8, 21ur-5470, F12D9.t2, C40H5.13, F02H6.72, F19H8.t1, F02D10.15, K02C4.2, R01H5.2, lgc-11, T28C12.t1, Y7A5A.2, W06G6.t2, C04G6.12, F55A11.10, T04A8.17, T21B4.t1, Y7A5A.t1, ZK994.t2, T27A3.12, F25F6.t1, nrde-2, R01H5.t1, 21ur-9355, T21B4.18,
C05D2.16, C09B9.80, tasp-1, 21ur-10560, F19H8.6, C03F11.t1, C04A11.t1, T06C12.16, F08G5.t1, aat-3, K06G5.6, F25F6.3, C05D2.17, F38G1.t1, T03G6.t1, C14B9.13, F48E3.t1, his-59, F31B12.t1, F42F12.t1, H08J11.13, ZK265.10, F47E1.t1, F44E7.17, Y7A5A.16,
F31B12.6, F08G5.3, try-3, egg-5, mrps-28, T28F2.t1, Y7A5A.13, D1046.6, H06A10.3, M02F4.t2, ZK994.7, T08B2.13, wrt-3, T28B4.14, F56F4.t1, C41C4.15

Factor: die-1 (C2H2-type domain-containing protein)
